Organism: Homo sapiens
Source: miEAA, miRPathDB GO Biological process mature

microRNAs (24):
hsa-miR-33b-5p, hsa-miR-30e-3p, hsa-miR-30a-3p, hsa-miR-29b-3p, hsa-miR-125a-5p, hsa-miR-34c-5p, hsa-miR-92a-2-5p, hsa-miR-222-3p, hsa-miR-135a-5p, hsa-miR-205-5p, hsa-miR-193a-3p, hsa-miR-491-5p, hsa-miR-34a-5p, hsa-miR-429, hsa-miR-21-5p, hsa-miR-892b, hsa-miR-221-3p, hsa-miR-148a-3p, hsa-miR-30a-5p, hsa-miR-200a-3p, hsa-miR-29a-3p, hsa-miR-214-3p, hsa-miR-33a-5p, hsa-miR-125b-5p

microRNA set: protein insertion into membrane
